Organism: Homo sapiens
Source: CellMarker 2.0
Tissue: Kidney
Condition: Recurrent renal cell carcinoma

Marker genes (2):
- ACTA2 (actin alpha 2, smooth muscle): experiment (PMID 35121646)
- PDGFRB (platelet derived growth factor receptor beta): experiment (PMID 35121646)

Cell type: Fibroblast, Kidney, Recurrent renal cell carcinoma
Cell Ontology: CL:0000057
Papers: Single-cell transcriptomics reveals a low CD27 T cell infiltrating state mediated by fibroblasts in recurrent renal cell carcinoma +. Journal for immunotherapy of cancer 2022 (PMID 35121646)
